glutamate formimidoyltransferase activity
Dictyostelium discoideum, Gene Ontology annotations

Catalysis of the reaction: 5-formimidoyltetrahydrofolate + L-glutamate = tetrahydrofolate + N-formimidoyl-L-glutamate.

Identifier: GO:0030409
Synonyms: glutamate formiminotransferase activity
Parent terms: is a hydroxymethyl-, formyl- and related transferase activity
Aspect: molecular function
Evidence codes: IBA biological aspect of ancestor; IEA electronic annotation; ISS sequence or structural similarity

Genes annotated directly (1):
- ftcd (hypothetical protein): enables, IEA; ISS; IBA
